# ErbB-2 class receptor binding

Organism: Rattus norvegicus
Source: Gene Ontology annotations
Aspect: molecular function
Evidence codes: IPI physical interaction; ISO sequence orthology; ISS sequence or structural similarity

Binding to a protein-tyrosine kinase receptor Neu/ErbB-2/HER2.

Genes annotated directly (3):
- Muc4 (mucin 4, cell surface associated): enables, IPI with Erbb2 PMID:15499570
- Nrg1 (neuregulin 1): enables, ISO
- Cdk5 (cyclin-dependent kinase 5): enables, ISS; ISO

Identifier: GO:0005176
Synonyms: HER2 receptor binding; Neu receptor binding
Parent terms: is a signaling receptor binding
